Kinase: CAMK4 (calcium/calmodulin dependent protein kinase IV)
Organism: Homo sapiens
Source: KEA3, PhosD.All library
Content: substrates predicted by PhosD

Predicted substrates (519):
CAMTA2, CTBP2, EIF3C, IKBKE, RBM8A, ILK, HNRNPA3, KCND2, FOSB, NXF1, DYRK1A, TRPC1, KCNA2, GRIN2B, GRM8, DAO, LIN7C, FOXO4, COPG1, ATF4, CNTN2, IRF9, CHEK2, PSMD3, CDK11B,
UPF3A, ARMC8, APC, MAP3K7, LEF1, RPS6KB1, NFE2L2, BRD7, SIK1, NCOA2, PRKDC, SRSF7, MMS19, FOXO3, MIF4GD, DLG2, RFX5, SREK1, CDK5, RIPK3, TSSK4, PRKD2, GTF2F2, ATF2, FLRT3,
EBF1, HDAC5, ACVR1, TRA2A, DDIT3, HSPBP1, KPNA3, PPP2R1A, UBTF, RPS6KB2, NACC1, AP2A1, CREBBP, JUND, TTN, PDPK1, ATP2B4, RGS12, GABPA, EIF3B, DYRK1B, NFKB1, GRIK2, BRD4, ZBTB48,
TJP1, RBPJ, DLG4, MAPKAPK2, MAPK12, HNRNPD, SPTB, FYN, KCNJ10, NPHP1, CDK8, MAP3K5, TNK2, PASK, ACTN2, CREB1, SRPK2, PHB2, IRF3, TRIP10, ABL1, GRIA2, FHL2, LDHA, IRF5,
NLK, KPNA6, FLNC, ATG7, GRIK1, NHERF2, SMURF1, RPS6KA4, CFLAR, PAK2, LCK, MAPK10, KCNIP2, HDAC8, FOSL2, MCM3AP, EWSR1, RBM42, L1CAM, VCAM1, TP53BP2, CAMK2A, SCN5A, HLF, NFATC1,
ATP2B2, SPI1, RFX3, FOXC1, RPS6KA5, HCFC1, TP53, PBK, STAT3, KPNA2, U2AF1, MYBBP1A, PIK3R1, GRIN2A, TNPO1, SMARCC1, MAPK8, H1-3, EIF4G3, EP300, BTK, COPS2, CDK2, FLNA, CNOT4,
SNTA1, TAF1, CHUK, HBP1, NOS1, HMGB2, HNRNPF, SIK2, CFL2, ASAP1, DVL2, KPNA4, TRIO, NSD2, COPB1, UPF2, KMT2A, KPNB1, STAT5B, CAMK4, IGF2BP1, SOX10, CAMK2B, HIPK2, SRSF11,
TBX3, SIGLEC10, PAX6, HSD17B10, REPS1, PPP1R13L, HDAC3, KDM1A, HDAC4, CLTC, JDP2, LTA4H, ATR, STAT2, IRF7, MAPK9, MAFF, CASK, TRPM7, ZBTB17, MAPK3, LZTR1, NOXA1, PKN2, RUNX3,
E2F5, MAPK1, PSMD6, MYO18A, IKBKB, TGFBR1, EGFR, CTNNB1, IFNAR1, GRB2, CEBPG, SYMPK, CEBPB, AKT1, IGSF8, RPS6KA2, AKAP17A, SMARCA4, TRIM24, SF3B1, HMGB1, KCNJ2, DOCK4, SOX2, HDAC6,
LYN, IL16, RPS6KA1, IRF1, TIMM50, FOS, ADGRA3, ANAPC2, PKN1, GLUD1, PRKD3, FGFR1, FLNB, PABPC1, AP2B1, G3BP1, IGF1R, MARK3, KCNJ4, KCNIP1, STAT5A, TAF15, JUN, HNRNPA2B1, PHGDH,
PICK1, CUL1, JUP, MAP3K3, FGFR3, SDCBP, SH3GL1, PPP2R5C, GRIK3, JUNB, SRSF1, NMI, NFATC2, HSF4, MAP2K2, PLK1, DST, CNKSR2, PAX8, CASP8, F3, NFE2, SCN4A, PAK1, UPF3B,
ATF6, ZBTB2, ARRB1, TRIB1, LIMS1, ATM, SGK1, CAMKK2, CUL3, FOSL1, HSF1, HTT, CSNK2A1, SMARCC2, NFKB2, CASR, RBM39, HDAC7, CASP1, FMNL1, STOML3, ELAVL1, HIC1, UBA1, CTTN,
KCNC1, STAT4, KCNIP4, ATF3, TRADD, GRM4, HNRNPL, PRKACB, ATP1A1, NCOA1, HNRNPR, ICAM1, PRKACA, ACTN4, APBA1, SOX4, TRPC3, ERBB4, ADAR, TNFRSF1A, PRKG2, CPSF6, CREM, KAT2A, MKNK1,
GAPDH, GSK3A, PSMD11, ZBTB16, HIPK3, ACTN1, PARD3, ATXN10, SNRPB2, STAT1, ZBTB1, CDK11A, HDAC1, ACLY, CDK4, CSK, MAP3K1, CD2, XPO1, GSK3B, SRC, CSRP3, ZBTB7B, GRID2, FHL1,
PARD6A, TP63, LIN7A, TOX4, RPS6KA3, HNRNPLL, NFATC4, CDK1, KCNJ12, IFNAR2, FASN, SQSTM1, E2F1, TBX21, ETS1, KCNA4, CAMK1, RIPK2, KCNA3, KCNA5, FOXO1, STAT6, MARK2, BSG, LIMK1,
BCL6, SOX9, GOPC, MAPRE1, LGALS3BP, ATF1, ACIN1, CSNK2A2, PPP1R13B, NEK1, MTHFD1, RUNX1, S100A1, PRKAA1, TGFB1I1, CSE1L, HNRNPA1, KCNIP3, ETS2, CAMKK1, BUB1B, QDPR, GUCY1A2, TP73, RAPGEF2,
RBM25, PPARGC1A, ATP2A2, PAH, PUF60, ERBB3, SRSF6, ITCH, MAP2K1, SRPK1, RPA2, CEACAM1, PAX5, CEBPA, PRKCA, SEMA4C, PRP4K, KAT2B, SMARCA2, KCTD5, U2AF2, CHD3, PLCG1, RBM14, AURKB,
TRIM28, CEBPD, MAFG, FHL5, PRKCD, CDK6, IRF2, MYOT, HTRA2, CAND1, ITGB4, PA2G4, CAMK2D, H1-1, GAK, KCNA1, NCOA3, CRK, XPOT, CTBP1, SYK, DECR2, SRSF2, GRIP1, RELA,
FADD, HSF2, NCS1, FN1, SYNPO2, PRKD1, PSMD1, TAF2, PSMD2, MAPK14, PTBP1, SRSF4, IVNS1ABP, NONO, SART3, GRIA1, RIPK1, HCK, SNX9, MAFK, PRKG1, CACNA1C, EMB, GRIA4, GRM7,
CAMK2G, FUS, BRD10, ATF7IP, DLG1, SNRPA, PRKCQ, FHL3, PPP2R1B, NHERF1, HDAC2, H1-2, AP1B1, FBLIM1, DLG3, UBQLN1, HMG20B, CDK14, TRA2B, CFL1, PHB1, HNRNPH2, CUL2, LPIN1, ADGRA2,
HADHA, BCR, SNRNP70, SETD1A, MAP2K4, ARRB2, REL, IFRD1, GCN1, E2F3, MYEF2, PAX3, SFPQ, HDAC9, RBMX, ELK1, RUNX2, MDH2, PPP2R5A
